Organism: Mus musculus
Source: Gene Ontology annotations
Aspect: biological process
Evidence codes: IEA electronic annotation; ISO sequence orthology

Genes annotated directly (1):
- Gja5 (gap junction protein, alpha 5): involved in, ISO; IEA

GO term: vasomotion
The rhythmical contraction and relaxation of arterioles, observed as slow and fast waves, with frequencies of 1-2 and 10-20 cpm.
Identifier: GO:1990029
Parent terms: is a circulatory system process
